# 4-hydroxy-3-all-trans-polyprenylbenzoate oxygenase activity

Organism: Canis lupus familiaris
Source: Gene Ontology annotations
Aspect: molecular function
Evidence codes: IEA electronic annotation

Catalysis of the reaction: 4-hydroxy-3-all-trans-polyprenylbenzoate + 2 H+ + O2 + 2 reduced [2Fe-2S]-[ferredoxin] = 3,4-dihydroxy-5-all-trans-polyprenylbenzoate + H2O + 2 oxidized [2Fe-2S]-[ferredoxin].

Genes annotated directly (1):
- COQ6 (coenzyme Q6, monooxygenase): enables, IEA

Identifier: GO:0106364
Parent terms: is a oxidoreductase activity, acting on paired donors, with incorporation or reduction of molecular oxygen, reduced iron-sulfur protein as one donor, and incorporation of one atom of oxygen
